Organism: Homo sapiens
Source: miEAA, miRTarBase mature

microRNAs (3):
hsa-miR-9-5p, hsa-miR-26b-5p, hsa-miR-3615

microRNA set: CCNDBP1
